Organism: Homo sapiens
Source: Rat Genome Database disease ontology annotations
Evidence codes: EXP inferred from experiment; IAGP association of genotype and phenotype

Genes annotated directly (1):
- LPIN1 (lipin 1): EXP from CTD; IAGP from ClinVar; IAGP from OMIM; 7 more

Disease: Acute Recurrent Myoglobinuria, Autosomal Recessive
Identifier: DOID:9007777
Synonyms: acute recurrent myoglobinuria; acute recurrent rhabdomyolysis; familial paroxysmal paralytic myoglobinuria; LPIN1-RELATED CONDITION; LPIN1-RELATED DISORDERS; recurrent myoglobinuria, autosomal recessive
Parent terms: is a myoglobinuria
